Disease: hearing loss, autosomal recessive 115
Species: Homo sapiens
Database: GenCC gene-disease validity submissions
Identifier: MONDO:0032762

Genes (1):
- SPNS2 (SPNS lysolipid transporter 2, sphingosine-1-phosphate): limited (unknown, Labcorp Genetics (formerly Invitae)) PMID:25356849 PMID:30973865; moderate (autosomal recessive, PanelApp Australia) PMID:25356849; limited (autosomal recessive, ClinGen) PMID:25356849 PMID:30973865
